familial hyperinsulinemic hypoglycemia 8
Homo sapiens, Alliance of Genome Resources disease annotations

A hyperinsulinemic hypoglycemia characterized by protein-related hypoglycemia and persistent mild hyperammonemia and that has material basis in homozygous mutation in the SLC25A36 gene on chromosome 3q23.

Identifier: DOID:0081328
Synonyms: HHF8
Parent terms: is a autosomal recessive disease; is a hyperinsulinemic hypoglycemia
Evidence codes: IAGP association of genotype and phenotype; IEA electronic annotation

Associated genes (2):
- SLC25A33 (solute carrier family 25 member 33): implicated via orthology, IEA based on RIM2 (Sce)
- SLC25A36 (solute carrier family 25 member 36): implicated via orthology, IEA based on RIM2 (Sce) | implicated, IAGP
